critical COVID-19
Xenopus tropicalis, Alliance of Genome Resources disease annotations

A COVID-19 that is characterized by the criteria for acute respiratory distress syndrome (ARDS), sepsis, septic shock, or other conditions that would normally require the provision of life sustaining therapies such as mechanical ventilation (invasive or non-invasive) or vasopressor therapy.

Identifier: DOID:0081012
Synonyms: critical COVID19; critical SARS-CoV-2 infection
Parent terms: is a COVID-19
Evidence codes: IEA electronic annotation

Associated genes (5):
- fut2 (fucosyltransferase 2 (H blood group)): implicated via orthology, IEA based on FUT2 (Hsa)
- LOC100497569 (galactoside 2-alpha-L-fucosyltransferase 2): implicated via orthology, IEA based on FUT2 (Hsa)
- LOC100487812 (galactoside 2-alpha-L-fucosyltransferase 2): implicated via orthology, IEA based on FUT2 (Hsa)
- fut1 (fucosyltransferase 1 (H blood group)): implicated via orthology, IEA based on FUT2 (Hsa)
- tlr3 (toll like receptor 3): marker via orthology, IEA based on TLR3 (Hsa)
